NCI-H1105
Homo sapiens, Harmonizome dataset Sanger Dependency Map Cancer Cell Line Proteomics

cell line derived from Small Cell Lung Carcinoma Metastasis (Cell Model Passports, SIDM00652)

Link: https://cellmodelpassports.sanger.ac.uk/passports/SIDM00652
Set type: cell line
Association: gene-cell line associations by differential expression of genes across cell lines
Measurement: protein expression by mass spectrometry

Higher abundance (98):
FTO, CENPV, PSIP1, HNRNPR, ADNP, CD109, XRCC5, ZNF428, HMGN2, SMARCD1, SRSF1, TARDBP, LOC105377500, PRPF19, CELF1, HNRNPA2B1, XRCC6, POLR2A, SRSF4, LIG3, RAD21, U2AF2, NFIB, ASF1A, UBE2S,
SMARCB1, SMC1A, SNRPD2, ACTL6A, POGZ, NCBP1, SMARCC1, MBTD1, THYN1, RCC2, PRPF3, ZMYM3, MEAF6, ALKBH5, DEK, CHERP, IFT27, SMC3, CHMP1B, SRSF7, EHMT2, ZNF462, API5, KHDRBS1, VPS72,
CPSF7, NCOA5, GDI1, JADE3, HNRNPA3, STAG1, SSRP1, NONO, SRSF3, NCAPD3, FAM50A, HMGB3, ARID2, PHF6, HNRNPK, NCBP2, HNRNPUL1, RPRD1B, CHAMP1, HP1BP3, PHIP, KIFC1, UCP1, FUNDC2, SRRT,
BUD31, FXR2, XRCC1, CIRBP, MTA1, PRPF4, MMS19, FMR1, RBM8A, SIN3A, SMARCA4, CBX1, SMARCE1, MSH2, RING1, RBM10, TMPO, ACSF3, MECP2, TRA2B, PBRM1, STRBP, PRPF31

Lower abundance (99):
POP1, COL4A2, OAS3, RBMS2, UTP6, FSD1L, VDAC1, LINC00919, CASP7, IBA57, PIGG, NOC4L, RBM19, WDR75, CTU2, SUSD5, GLMP, MYOF, DDX28, LAD1, ABHD14B, TRIM22, AJUBA, DIMT1, MGAT2,
NOP14, ARRB1, SLMAP, LDHB, WDR55, SYNRG, ETFA, RPF1, SHMT2, GNG12, HOMER3, SLCO4A1, HSBP1, LLGL2, RAD50, RPF2, CASKIN2, GRPEL1, GALNT2, ARL15, PTAR1, RRP12, TYMS, S100A13, CEBPB,
CTSC, USP15, IRF2BP2, CD9, SLC1A5, CAVIN1, MFSD6, DNAJB12, HMOX2, KANK2, MRPS5, HADHB, TCN1, CDC123, ARL6IP5, ERAP1, ANXA2, MTERF4, SSBP2, PON2, GLUD1, SLAIN2, NMNAT1, HADHA, VAPA,
TRIM29, PGM2L1, PPM1H, S100A6, VARS2, DCAF13, COMTD1, PDPR, OXA1L, GEMIN4, GNB4, SLC30A1, GGCX, OXSM, ZNF593, SEC23A, PDF, XYLT2, B2M, ATRAID, MICAL2, SLC38A2, LNPEP, PKLR
